Cell type: Cardiomyocytes
Species: Homo sapiens
Database: PanglaoDB
Organ: Heart
Germ layer: Mesoderm

Canonical markers (95):
ACTA1, ACTC1, ACTN2, ADIPOQ, ADIPOR1, ADIPOR2, ADM, ALCAM, ALPK3, ANKRD1, AQP1, ART3, ASB2, ATP2A2, BDNF, BMP4, CASQ2, CCN2, CD36, CKB, CKM, CKMT2, CPT1A, CSRP3, CTNNB1,
CXCR4, DES, ENO3, FABP4, FGF2, FGF23, FHL2, FMOD, GATA4, GATA6, GJA5, GPIHBP1, HAMP, HAND1, HAND2, HEY2, HMGB2, HSPB7, IL11RA, JPH2, LOX, MB, MFN2, MITF, MTTP,
MYBPC3, MYH6, MYH7, MYH7B, MYL2, MYL3, MYL4, MYL7, MYOM2, MYOZ2, NEXN, NOTCH1, NPPA, NPPB, NPPC, PDE1A, PDE4D, PDLIM5, PLN, PNMT, RBM24, RRAD, RYR2, SGPL1, SLC5A1,
SLN, SMPX, SORBS2, SOX18, STC1, STRN, TBX20, TCAP, TNNC1, TNNI1, TNNI3, TNNT2, TPM1, TRDN, TRIM63, TRPV1, TTN, TXLNB, VLDLR, ZFPM2

Other markers (9):
- CORO6 (coronin 6)
- OBSCN (obscurin, cytoskeletal calmodulin and titin-interacting RhoGEF)
- RBM20 (RNA binding motif protein 20)
- NKX2-5 (NK2 homeobox 5)
- SPEG (striated muscle enriched protein kinase)
- DMD (dystrophin)
- MYOM1 (myomesin 1)
- ADPRHL1 (ADP-ribosylhydrolase like 1)
- PYGM (glycogen phosphorylase, muscle associated)
